Compound: PD089331
Species: Homo sapiens
Database: Probes & Drugs

Targets (6):
- HTR1A (5-hydroxytryptamine receptor 1A): biochemical pActivity 6.92
- DRD4 (dopamine receptor D4): cellular pActivity 8.54
- DRD1 (dopamine receptor D1): biochemical pActivity 5.72
- HTR2A (5-hydroxytryptamine receptor 2A): biochemical pActivity 5.98
- DRD3 (dopamine receptor D3): cellular pActivity 6.27
- DRD2 (dopamine receptor D2): biochemical pActivity 6.35; cellular pActivity 6.38
